Organism: Mus musculus (genes given as human orthologs)
Source: Harmonizome dataset MPO Gene-Phenotype Associations
Set type: phenotype
Association: gene-phenotype associations from phenotyping studies of knockout mice
Measurement: association by various assays depending on phenotype

Genes (7):
SHH, FGF10, HOXA5, TCF21, MYCN, NKX2-1, ITGA3

Set: abnormal branching involved in bronchus morphogenesis
anomaly in the process in which the branched structure of the bronchus is generated and organized (Mammalian Phenotype Ontology, MP_0011027)
Link: http://www.informatics.jax.org/searches/Phat.cgi?id=MP:0011027
